Organism: Mus musculus
Source: MSigDB 2026.2.Mm, GO biological process

Members (86):
Wnk1 Rasl2-9 Alkbh5 Ncbp1 Nup88 Setd2 Alyref2 Zc3h11a Eif4a3 Rbm8a Ddx25 Fmr1 Nup160 Nup93 Nxt1 Nsun2 Borcs5 Casc3 Pcid2 Fxr2 Thoc7 Mapt Mcm3ap Nxf3 Tpr
Kif5c Ran Peg10 Mettl1 Slbp Ddx39b Magoh Hnrnpa2b1 Thoc5 Thoc6 Nup133 Htt Rbm15b Zfp36 Thoc1 Xpo1 Eif4a3l1 Nxt2 Iws1 Ncbp3 Akap8l Gle1 Zfp36l1 Fyttd1 Srsf3
Eif4a3l2 Nup107 Thoc2 Sem1 Hnrnpa3 Arc Mettl14 Nup85 Nxf2 Alyreffm1 Ythdc1 Eny2 Magohb Alyreffm3 Thoc2l Thoc3 Nxf7 Poldip3 Ddx19a Pabpn1 Mettl3 1700017N19Rik Hhex Ncbp2 Qki
Eif4e Nxf1 Sarnp Nup155 Fxr1 Alyreffm10 Cpeb1 Chtop Ddx39a Alyref Nup214

Set: GOBP_MRNA_TRANSPORT
mRNA transport
Exact source: GO:0051028
